Gene list: GABRA6
Species: Homo sapiens
Database: Enrichr library BioPlex 2017
Set type: proteins that physically interact with the named protein or belong to its complex
Resource: http://bioplex.hms.harvard.edu/

Genes (11):
- LOC100507680
- ZMYND19 (zinc finger MYND-type containing 19)
- ST7L (suppression of tumorigenicity 7 like)
- HMGCR (3-hydroxy-3-methylglutaryl-CoA reductase)
- GABRB3 (gamma-aminobutyric acid type A receptor subunit beta3)
- EHD2 (EH domain containing 2)
- PDZD8 (PDZ domain containing 8)
- ATP2A3 (ATPase sarcoplasmic/endoplasmic reticulum Ca2+ transporting 3)
- BSCL2 (BSCL2 lipid droplet biogenesis associated, seipin)
- DNAJC18 (DnaJ heat shock protein family (Hsp40) member C18)
- PCNX3 (pecanex 3)
